PREB (prolactin regulatory element binding)
Homo sapiens, ChEA3 tissue library, lymphatic

Content: genes co-expressed with the factor in samples of this tissue

Co-expressed genes (300):
SLC5A6, CYC1, NAPRT, TMEM205, ISOC2, FAM3A, MRPS34, ATP6AP1, INHBC, RAB5IF, IKBKG, MLF2, CA12, NUCB1, HGH1, CDIPT, APOE, LBP, TMEM198, C4A, MRPL38, GPR137, FOXS1, MRPL41, CISD3,
FPGS, HSD3B7, CDHR5, VTN, CREB3L3, SSR4, RER1, APOC1, SLC33A2, TRAP1, SLC28A1, APOB, SLC27A2, TGM3, CPN1, ZNF511-PRAP1, NAXE, GFUS, HMGCL, SCARB1, SEPHS2, TMEM176A, AKR1C1, BCAP31, AMN,
ZFTRAF1, PLA2G2A, MSRB1, NDUFV1, GPX2, HPD, HP, MRPL24, FBXL15, ACOT2, APCS, SDSL, SP5, RNF208, C4B, LAGE3, SERPINA1, TMEM9, GC, HSD17B10, ABCG8, RAP2CP1, ACY1, CTD-2139B15.1, TMEM161A,
FBXW5, SLC22A12, SYPL2, FH, MRPL12, FBXL6, FGA, PCSK1, FLAD1, TMEM278, C2orf72, COMTD1, CCDC177, NAPA, LIPC, KHK, MRPL28, COQ8B, MRPL4, MDH2, MGST1, FGG, DEFB1, HINT2, FASTK,
CPLX2, TOMM40L, FURIN, STARD10, ENDOG, APMAP, PC, SURF1, HNF1A, SERPINA6, CYP2E1, MBL2, SLC67A1-AS, CYB5R1, CPN2, RAMP1, RTKN, ZNF524, CDHR2, CTSA, NCKIPSD, CES1, METRN, SDS, SERPINA3,
ALDH8A1, SDC1, PLA2G12B, INHBE, NOX1, TESC, RILP, ASL, TOLLIP, PHPT1, SLC43A1, GPAA1, CGREF1, VWA1, SLC39A3, SLC25A11, NDUFS2, RETSAT, ITIH2, SHARPIN, GPT, CLDN2, CPS1, HPX, C8B,
ERICH5, LRG1, SELENOO, BSCL2, TIMM17B, ARF5, TMEM150A, RPRML, SEZ6L2, MROH6, MPND, EPS8L2, SHFL, FGB, ALDH4A1, GJB1, CCS, C4BPA, MST1, SLC22A11, SALL1, TMT1B, PIGQ, HAO1, PGLYRP2,
FOXA2, POR, DECR2, NECAB3, ASPG, DNER, ADH6, CHRD, PRAP1, RDH12, CYP2C18, APOA4, TST, MRPS26, CAMSAP3, SLC35C1, SLC16A11, SLC25A42, TMEM151A, TPSP2, TGFBR3L, APOC4-APOC2, ACADS, GREM2, FNDC4,
NGEF, SLCO1B1, DXO, ABCC2, NAGLU, UBL4A, ITIH4, TMEM163, C8A, IDH3G, CCND2P1, SLC27A4, CYP4F2, ECHS1, ABCC6P2, SHROOM1, PROC, DYDC2, LRRC20, RHBDD2, CFB, CTD-2005D20.1, CTU2, ECI1, C9,
HSD17B6, ADAMTS10, NR1H4, ATG4B, FGFR4, CFHR1, HABP2, VKORC1, CIAO2B, NAXD, RIPPLY1, PCK2, ITIH3, PSMB4, FAM174C, ACMSD, ABCC6, SERPINA10, SLC16A14, ACBD4, PRKCSH, MAT1A, FAM20C, APOA2, MYL5,
MYH4, SLC67A1, ZNHIT1, TYMP, GLI4, PAH, HACL2, ACNATP, CYP4F12, C10orf90, PCK1, NAA10, AIFM1, PEBP1, PALM3, TMEM208, EXOSC4, C5, APOC2, SLC2A9, TOM1, PAEP, EMD, ECHDC2, PRADC1,
UGT2B4, GCGR, GOT1, POLR2C, LDHD, EDF1, ABCC6P1, SPTSSA, GRIA3, JTB, MRPL2, RIDA, MTG2, ATP6V0B, SHH, MPZ, SARS2, YIF1A, GOLT1A, ARG1, TMEM53, SDCBP2, AGT, DOHH, CRAT
